Gene list: PMC3305585-1477-5956-10-11-S3.XLS-Up-Down Regulated-TOTAL GENES
Species: Homo sapiens
Database: Enrichr library Rummagene signatures
Study: PMC3305585
Set type: gene sets mined from supplementary tables of open-access papers
Resource: https://rummagene.com/

Labelled up (78):
AKT2, ALDH2, ANXA5, ANXA6, APOA1, ATP5F1B, BPNT1, CAPN11, CIP2A, CMPK1, CTNNA3, EEF2K, EEIG2, EIF2S1, EIF2S2, EIF3I, EVC, GDI2, GNB1L, GRK4, GSTP1, GTF3C4, HIBADH, HNRNPF, HSP90B1,
HSP90B2P, HSPA4, HSPA5, HSPB1, HSPD1, IL12A, KRT15, KRT17, KRT2, KRT24, KRT5, KRT6A, KRT6B, KRT6C, LCMT1, LMNA, LMNB1, MAP3K7, MPP2, MRPS35, NME5, NME7, NQO2, OPA1, P4HB,
PAF1, POLI, PPFIBP1, PPP1CC, PRDX6, PRKAR2A, PRPS1, PRPSAP2, PSMA3, PSMB8, RAB37, RAB3IL1, RMND1, RNASE11, SEMG1, SEMG2, SEPTIN1, SERPINB5, SIKE1, ST3GAL4, TBCC, TFB1M, TRAP1, TUBA1B, TUBB2A,
UCHL5, VPS39, YWHAZ
